Disease: Cornelia de Lange syndrome 6
Species: Saccharomyces cerevisiae S288C
Database: Alliance of Genome Resources disease annotations
Description: A Cornelia de Lange syndrome characterized by malformations affecting multiple systems that has material basis in heterozygous mutation in the BRD4 gene on chromosome 19p13.
Identifier: DOID:0060970
Synonyms: CDLS6
Parent terms: is a autosomal dominant disease; is a Cornelia de Lange syndrome
Evidence codes: IEA electronic annotation

Associated genes (2):
- BDF1 (chromatin-binding protein BDF1): implicated via orthology, IEA based on BRD4 (Hsa)
- BDF2 (Bdf2p): implicated via orthology, IEA based on BRD4 (Hsa)
